Gene set: stat6
Organism: Homo sapiens
Source: Harmonizome dataset GeneRIF Biological Term Annotations
Set type: biological term
Association: gene-biological term associations from literature-supported statements describing functions of genes
Measurement: association by literature curation
signal transducer and activator of transcription 6, interleukin-4 induced. The protein encoded by this gene is a member of the STAT family of transcription factors. In response to cytokines and growth factors, STAT family members are phosphorylated by the receptor associated kinases, and then form homo- or heterodimers that translocate to the cell nucleus where they act as transcription activators. This protein plays a central role in exerting IL4 mediated biological responses. It is found to induce the expression of BCL2L1/BCL-X(L), which is responsible for the anti-apoptotic activity of IL4. Knockout studies in mice suggested the roles of this gene in differentiation of T helper 2 (Th2) cells, expression of cell surface markers, and class switch of immunoglobulins. Alternative splicing results in multiple transcript variants.[provided by RefSeq, May 2010] (NCBI Entrez Gene Database, 6778)

Genes (84):
- SPDEF (SAM pointed domain containing ETS transcription factor)
- CCL11 (C-C motif chemokine ligand 11)
- SPIC (Spi-C transcription factor)
- NCOA2 (nuclear receptor coactivator 2)
- JAK1 (Janus kinase 1)
- PTGS2 (prostaglandin-endoperoxide synthase 2)
- NCOA1 (nuclear receptor coactivator 1)
- SELP (selectin P)
- PIGR (polymeric immunoglobulin receptor)
- MAPK14 (mitogen-activated protein kinase 14)
- IL1RN (interleukin 1 receptor antagonist)
- GATA3 (GATA binding protein 3)
- HRH4 (histamine receptor H4)
- IL13RA1 (interleukin 13 receptor subunit alpha 1)
- LRP1 (LDL receptor related protein 1)
- MPIG6B (megakaryocyte and platelet inhibitory receptor G6b)
- SFPQ (splicing factor proline and glutamine rich)
- PTGES (prostaglandin E synthase)
- IFNA1 (interferon alpha 1)
- STAT6 (signal transducer and activator of transcription 6)
- SPI1 (Spi-1 proto-oncogene)
- MUC5AC (mucin 5AC, oligomeric mucus/gel-forming)
- ORMDL3 (ORMDL sphingolipid biosynthesis regulator 3)
- JAK2 (Janus kinase 2)
- SLC25A6 (solute carrier family 25 member 6)
- STAT2 (signal transducer and activator of transcription 2)
- PLPP1 (phospholipid phosphatase 1)
- CDKN1A (cyclin dependent kinase inhibitor 1A)
- IRF5 (interferon regulatory factor 5)
- STAT4 (signal transducer and activator of transcription 4)
- SLC26A4 (solute carrier family 26 member 4)
- ITGA2B (integrin subunit alpha 2b)
- BIRC5 (baculoviral IAP repeat containing 5)
- CCL17 (C-C motif chemokine ligand 17)
- CD40LG (CD40 ligand)
- C1QC (complement C1q C chain)
- DUOX1 (dual oxidase 1)
- IL13 (interleukin 13)
- TNFRSF11B (TNF receptor superfamily member 11b)
- CXCL8 (C-X-C motif chemokine ligand 8)
- SOCS1 (suppressor of cytokine signaling 1)
- TFF3 (trefoil factor 3)
- MAPK1 (mitogen-activated protein kinase 1)
- CCL26 (C-C motif chemokine ligand 26)
- RHOA (ras homolog family member A)
- CSF2 (colony stimulating factor 2)
- IL31 (interleukin 31)
- HNF1A (HNF1 homeobox A)
- NAB2 (NGFI-A binding protein 2)
- ADAM33 (ADAM metallopeptidase domain 33)
- TAC1 (tachykinin precursor 1)
- IRF4 (interferon regulatory factor 4)
- IL6ST (interleukin 6 cytokine family signal transducer)
- NFKB1 (nuclear factor kappa B subunit 1)
- SERPINB3 (serpin family B member 3)
- PTPN6 (protein tyrosine phosphatase non-receptor type 6)
- IRS2 (insulin receptor substrate 2)
- TNF (tumor necrosis factor)
- TBXA2R (thromboxane A2 receptor)
- ALOX15 (arachidonate 15-lipoxygenase)
- PPARG (peroxisome proliferator activated receptor gamma)
- FOXP3 (forkhead box P3)
- JAK3 (Janus kinase 3)
- STAT1 (signal transducer and activator of transcription 1)
- SND1 (staphylococcal nuclease and tudor domain containing 1)
- MBP (myelin basic protein)
- CDKN1B (cyclin dependent kinase inhibitor 1B)
- MIR361 (microRNA 361)
- SERPINB4 (serpin family B member 4)
- IL4R (interleukin 4 receptor)
- SP1 (Sp1 transcription factor)
- PTPN1 (protein tyrosine phosphatase non-receptor type 1)
- EZH2 (enhancer of zeste 2 polycomb repressive complex 2 subunit)
- IL6 (interleukin 6)
- IL4 (interleukin 4)
- DOK1 (docking protein 1)
- HDAC1 (histone deacetylase 1)
- IRF9 (interferon regulatory factor 9)
- BCL2L1 (BCL2 like 1)
- SOCS3 (suppressor of cytokine signaling 3)
- STAT3 (signal transducer and activator of transcription 3)
- MAPK8 (mitogen-activated protein kinase 8)
- PGR (progesterone receptor)
- ANXA2 (annexin A2)
